Curated gene-disease associations, Comparative Toxicogenomics Database
Organism: Homo sapiens
Each line gives the genes, then the name.

ALG1 (OMIM 608540) -> Congenital disorder of glycosylation type 1K
ALG9 (OMIM 608776) -> Congenital disorder of glycosylation type 1L
MGAT2 (OMIM 212066) -> Congenital disorder of glycosylation type 2A
B4GALT1 (OMIM 607091) -> Congenital disorder of glycosylation type 2D
COG7 (OMIM 608779) -> Congenital disorder of glycosylation type 2E
ALG2 (OMIM 607906) -> Congenital disorder of glycosylation type II
SLC35C1 (OMIM 266265) -> Congenital disorder of glycosylation, type 2C
COG1 (OMIM 611209) -> Congenital disorder of glycosylation, type 2G
FLNA (OMIM 300048) -> Congenital idiopathic intestinal pseudoobstruction
DOK7 (OMIM 254300) -> Congenital myasthenic syndrome ib
CHAT (OMIM 254210) -> Congenital myasthenic syndrome with episodic apnea
PROC (PMID 25748729) -> Congenital thrombotic disease, due to Protein C deficiency
DAPK1 (PMID 23872714) -> Conjunctival Diseases
SLC39A13 (PMID 18985159, 22228435); TPSAB1 (PMID 27749843) -> Connective Tissue Diseases
BCAP31 (OMIM 300475) -> Contiguous Abcd1-Dxs1375e Deletion Syndrome
ADAMTSL2 (PMID 18677313); ANTXR2 (PMID 12973667, 14508707); PRG4 (PMID 10545950) -> Contracture
CPOX (PMID 11831056) -> Coproporphyria, Hereditary
KERA (OMIM 217300) -> Cornea Plana 2
IGF1 (PMID 12824234); TAC1 (PMID 12824234); ZNF469 (PMID 18452888) -> Corneal Diseases
VSX1 (PMID 11978762) -> Corneal Dystrophies, Hereditary
DCN (OMIM 610048) -> Corneal Dystrophy, Congenital Stromal
UBIAD1 (OMIM 121800) -> Corneal Dystrophy, Crystalline, of Schnyder
PIKFYVE (OMIM 121850) -> Corneal Dystrophy, Fleck
TCF4 (OMIM 613267) -> Corneal Dystrophy, Fuchs Endothelial, 3
SLC4A11 (OMIM 613268) -> Corneal Dystrophy, Fuchs Endothelial, 4
ZEB1 (OMIM 613270) -> Corneal Dystrophy, Fuchs Endothelial, 6
KRT12 (OMIM 122100) -> Corneal Dystrophy, Juvenile Epithelial of Meesmann
TGFBI (OMIM 608471) -> Corneal Dystrophy, Lattice Type IIIA
MCOLN1 (OMIM 620763) -> Corneal Dystrophy, Lisch Epithelial
OVOL2 (PMID 26749309) -> Corneal Dystrophy, Posterior Polymorphous, 1
COL8A2 (OMIM 609140) -> Corneal Dystrophy, Posterior Polymorphous, 2
ZEB1 (OMIM 609141) -> Corneal Dystrophy, Posterior Polymorphous, 3
ALDH3A1 (PMID 28038895) -> Corneal Injuries
FGF2 (PMID 9301478); VEGFA (PMID 9301478) -> Corneal Neovascularization
GLB1 (PMID 817853); JAG1 (PMID 12022040); SLC4A4 (PMID 18614622) -> Corneal Opacity
NGF (PMID 24244623); SERPINF1 (PMID 19553628) -> Corneal Ulcer
TGFBI (OMIM 607541) -> Corneal dystrophy Avellino type
SLC4A11 (OMIM 217400) -> Corneal dystrophy and perceptive deafness
TGFBI (OMIM 608470) -> Corneal dystrophy of Bowman layer, type 1
COL8A2 (OMIM 136800) -> Corneal dystrophy, Fuchs' endothelial, 1
